Set: muscular system(WBbt:0005737)
Species: Caenorhabditis elegans
Database: WormEnrichr library Anatomic Associations WormBase 2018
Set type: genes associated with an anatomical structure

Genes (787):
zig-12, unc-120, pxl-1, sid-3, vab-3, K05B2.2, Y40B1B.7, smi-1, epg-5, chn-1, rsbp-1, zig-6, abcf-3, ppfr-1, abts-1, mpz-1, let-756, acs-2, cwc-15, ceh-44, cnnm-3, jph-1, attf-6, ztf-26, mlk-1,
rpn-10, mir-1, oma-2, nlg-1, upb-1, hmg-4, frm-3, ins-30, vps-54, frh-1, sea-1, aakg-3, daf-22, mif-3, tpk-1, rhr-2, tdp-1, unc-7, stn-2, C49A1.10, tsp-17, unc-89, T12D8.9, paqr-2, mod-1,
hsp-90, let-526, smn-1, Y40B10A.9, egl-4, inx-14, hsp-16.2, dre-1, bcat-1, vps-36, rtfo-1, crh-2, sra-13, nlp-21, unc-87, tmc-1, crt-1, let-7, nas-6, sulp-1, zag-1, arf-5, ooc-5, sup-9, gap-3,
trpa-1, pfd-5, mab-5, sup-12, ace-3, pitr-1, hlh-25, pad-2, pqn-24, slt-1, fat-3, ins-3, bus-2, mca-3, csq-1, figo-1, ceh-81, pcm-1, T27A8.2, let-607, mig-6, C46G7.2, act-2, uig-1, inx-10,
atx-2, ins-11, Y116A8C.19, epg-4, ost-1, let-70, unc-97, hsp-43, mtm-3, kin-29, kat-1, mnm-2, K08D12.3, cca-1, unc-98, npr-5, ppk-1, nob-1, plc-1, srp-2, unc-54, ndk-1, nrf-5, ant-1.4, acr-15,
gpb-1, dnpp-1, ncs-4, ogdh-2, dig-1, calm-1, nep-2, alg-1, T10B11.6, phb-2, unc-27, sphk-1, T06G6.5, ucp-4, ngat-1, sli-1, nduf-7, fhod-1, ccr-4, drp-1, K11H12.7, pacs-1, flcn-1, hrpc-1, spon-1,
vab-10, xbx-6, cpna-2, tag-30, hgo-1, unc-38, mec-6, ceh-37, cah-5, T01H3.3, oig-4, Y97E10AR.2, rict-1, pat-10, sup-5, hlh-1, zig-3, atg-16.2, mau-8, kin-31, ZK829.7, gsp-2, oxa-1, phb-1, unc-119,
gcy-12, zfp-2, rab-10, hmbx-1, mlp-1, mir-241, pho-14, ketn-1, twk-8, ins-36, tni-1, folt-1, syg-2, rab-8, din-1, unc-68, lin-4, dmd-10, aak-2, npax-4, F13B12.1, eat-6, pat-9, cle-1, rars-2,
set-18, insc-1, lin-23, nlp-15, hmg-5, dbt-1, atx-3, F09B9.4, sup-18, exoc-7, cts-1, cyn-4, mai-2, znf-782, twk-28, lev-8, glb-8, egl-10, act-1, unc-93, ceh-85, asd-1, lin-39, pdfr-1, sft-1,
glb-10, pcs-1, inx-8, sup-7, syg-1, nhr-66, usp-46, pnc-1, sup-29, ins-6, dyc-1, stn-1, sup-34, gcn-1, clhm-1, fahd-1, prdx-2, rsd-3, acdh-2, sup-35, emre-1, vav-1, swt-3, bkip-1, F01F1.2,
dnj-27, ceh-5, cri-2, ztf-6, dop-1, ins-18, let-60, tax-6, hex-5, nid-1, sel-7, attf-4, clp-4, act-4, clr-1, gana-1, alg-2, mlc-3, csk-1, W09C5.1, cnnm-1, ceh-33, tag-278, nra-2, vps-51,
mtch-1, fln-1, mak-1, smim-14, pat-4, vps-2, glb-20, rep-1, acy-1, atg-16.1, cwn-1, trx-2, gpa-16, gon-1, pxn-1, C01G6.4, zmp-2, rig-6, cct-7, T03G6.3, ceh-18, sri-19, catp-6, acr-16, Y77E11A.12,
unc-51, lgc-46, ceh-24, ant-1.1, gstk-1, unc-16, ins-4, C36C5.14, islo-1, seu-1, twk-18, miz-1, dyb-1, lis-1, mnp-1, hsp-16.48, mak-2, cey-3, tmie-1, twf-2, bicd-1, wts-1, drl-1, daf-16, aldo-1,
unc-78, unc-22, lim-9, ztf-22, unc-94, hsf-1, rplp-2.2, ceh-79, gstk-2, kin-2, pqn-21, inx-19, amph-1, tns-1, wnk-1, ags-3, tag-348, seb-3, C34F6.10, cwn-2, egl-13, dbl-1, fox-1, gly-12, ftn-2,
tbb-1, cox-6C, mls-2, dpy-19, mtm-1, madf-10, ins-26, sax-3, ceh-22, vpr-1, ctnb-1, ace-4, sulp-7, R04B5.5, mdt-29, pfd-1, gst-4, unc-103, plr-1, rnt-1, ipgm-1, cbpl-1, selt-1.1, eva-1, snf-11,
cyk-1, C24B5.4, clh-2, ins-17, unc-52, kcc-2, unc-36, gem-1, unc-53, pfn-3, plx-1, glc-1, mir-67, aipl-1, pkc-2, mce-1, ptp-2, lin-13, ubq-1, anmt-3, sup-28, etr-1, cnb-1, ins-10, pfd-6,
lsm-6, chup-1, dlc-2, lron-8, asd-2, cfi-1, dmd-7, nhr-15, dlc-3, fbxl-4, ncx-2, deg-1, lin-14, alp-1, W06H8.6, sur-5, ccch-2, atf-7, ins-8, pan-1, daf-15, unc-63, cam-1, emb-9, R12E2.7,
sax-7, srx-41, nkcc-1, ceh-91, cat-4, unc-49, daf-41, png-1, lin-18, ceh-41, ser-5, ceh-13, rml-1, sms-1, lars-2, T28B8.1, adt-1, frk-1, cbs-1, dys-1, cct-2, glo-4, anc-1, vps-18, lpr-4,
esyt-2, snr-5, nhr-40, ins-34, lim-4, sft-4, pie-1, shl-1, mboa-7, sta-1, hsp-16.1, wdr-46, kin-32, mif-2, ser-2, mir-57, zyx-1, ceh-20, F23H11.4, ceh-88, lsy-22, F44B9.2, sem-5, ceh-9, sgcb-1,
dmd-6, eak-7, mdl-1, dim-1, unc-82, zfh-2, lim-7, nud-2, lgc-34, ins-33, vig-1, anmt-1, aakb-1, atg-4.1, lgc-55, zig-1, tsct-1, mnk-1, rab-6.2, ins-1, ddo-2, ant-1.2, dct-1, cdc-25.2, R04F11.5,
ceh-38, pfd-3, mig-17, sup-33, daf-4, ins-5, clh-6, unc-45, ceh-49, gas-1, aakg-4, daf-19, tbx-39, pas-5, mlc-1, C18B2.3, rcat-1, him-4, mboa-6, nssp-84, tba-2, tsp-15, C33A11.2, nra-4, let-19,
fkh-7, snx-1, hsp-16.41, F08B12.4, fntb-1, sca-1, lin-66, C46F11.5, egl-44, R07E5.7, mfap-1, unc-62, pry-1, lea-1, unc-2, fkb-6, gck-3, fli-1, apa-2, egl-19, ddl-1, F37B4.10, glb-1, iars-1, gar-3,
cas-1, osg-1, dhp-2, unc-96, F53E10.6, mup-4, mig-18, lev-11, aex-1, dct-13, K09A9.6, hil-1, oma-1, tlp-1, ubc-9, calu-1, elp-1, F08D12.7, dnc-2, cpn-3, T22C1.6, nog-1, cth-2, fkh-2, vps-25,
nfi-1, daf-18, egrh-1, kgb-1, srp-3, unc-39, gta-1, hbl-1, cdc-48.2, unc-23, far-2, ceh-90, lev-1, ric-3, dlc-1, ttx-3, cdc-48.1, gsnl-1, pcyt-2.2, snf-6, gpb-2, T04A6.1, pat-6, sir-2.3, seb-2,
ctn-1, lect-2, nas-39, cysl-1, srp-1, ins-7, somi-1, slo-1, ari-1.1, src-1, ilcr-2, mrp-5, C41D11.3, scrm-3, sup-10, jun-1, lgg-1, sup-1, vps-33.1, sel-10, sec-10, ztf-17, pign-1, mek-1, ric-7,
sup-24, K12H6.12, nhr-76, ser-3, mlc-2, lsy-2, vab-8, aip-1, pvf-1, let-2, did-2, nhr-187, F08G12.1, inx-21, lev-9, shc-1, gcy-35, sti-1, unc-9, C46H11.6, egli-1, zip-5, ceh-17, slc-5A12, cpna-1,
let-721, ccch-3, daf-12, R12E2.11, mfb-1, hmg-20, sem-4, scpl-1, mig-1, lin-2, hsp-25, sfrp-1, mir-71, C29F5.1, F09G2.2, sup-21, unc-60, nono-1, ztf-8, mstr-1, pat-2, molo-1, mbk-2, glt-1, npr-22,
mex-5, K04G7.1, gcy-28, ufd-2, mom-2, D2007.1, slo-2, gob-1, calu-2, F47B8.3, oga-1, gsa-1, gid-8, stl-1, rin-1, smp-1, tba-1, ulp-4, arf-1, ins-2, set-17, madd-2, wwp-1, ins-15, ehbp-1,
W05F2.4, tbx-2, ubc-25, unc-1, clp-1, mig-21, ZK792.7, sgca-1, rhy-1, cah-4, ife-2, acr-23, epi-1, vps-53, sdz-12, spc-1, acr-8, Y44A6D.3, F21H7.3, mir-80, hst-3.1, nucb-1, F45D3.2, pcp-5, hda-4,
phf-5, F58G1.2, mdh-2, inx-11, fbxa-64, ncs-5, nstp-4, col-99, R148.3, ins-27, F21D12.3, srh-2, unc-112, ace-1, kin-1, unc-73, let-268, vps-22, sams-1, efl-2, lin-11, unc-29, F53F10.1, pqm-1, madd-3,
myo-3, rfip-1, uba-1, nhr-44, rnf-121, shk-1, tni-3, sir-2.2, mig-15, rab-6.1, zig-7, cyc-2.1, rsu-1, prmt-1, vps-52, angl-1, ced-1, ztf-25, irx-1, epn-1, atg-13, nuo-6, nhr-57, unc-95, arf-6,
epg-3, dhhc-4, vps-35, mig-38, pkn-1, nra-1, lim-8, yop-1, ldb-1, unc-122, inx-18, rpy-1
